Organism: Homo sapiens
Source: Enrichr library TISSUES Experimental 2025
Set type: genes or proteins expressed in a tissue or cell type
Resource: https://tissues.jensenlab.org/Search

Genes (713):
A2M, AARS1, AARS2, ABAT, ABHD17A, ACTN1, ADAR, ADD1, ADD3, AGAP3, AGPAT1, AGXT, AHCYL1, AKAP11, AKR1B1, ALDH2, ALDOC, AMPD2, ANAPC11, ANK3, ANO3, ANP32B, ANXA5, AP2A1, AP2M1,
APLP1, APOD, APOE, APP, ARF3, ARGLU1, ARHGAP21, ARHGEF4, ARL6IP1, ARL6IP5, ARL8B, ARNT2, ARPC2, ARPP19, ARPP21, ARV1, ATF4, ATP1A2, ATP1B2, ATP1B3, ATP2A2, ATP2B1, ATP5F1A, ATP5F1B, ATP5F1D,
ATP5F1E, ATP5MC3, ATP5MJ, ATP5MK, ATP5PB, ATP5PD, ATP5PF, ATP5PO, ATP6AP1, ATP6AP2, ATP6V0C, ATP6V0D1, ATP6V0E2, ATP6V1B2, ATP6V1D, ATP6V1F, ATP6V1G2, ATXN10, B2M, B4GAT1, BAALC, BASP1, BEX2, BEX3, BEX4,
BLCAP, BPHL, CA2, CALB1, CALM1, CALM2, CALM3, CALR, CAMK2N1, CAMK2N2, CAMKV, CANX, CAP1, CAPNS1, CBX6, CCDC85B, CCDC92, CD63, CD74, CD81, CD9, CD99, CDC123, CDIPT, CDK2AP1,
CELF3, CFB, CFH, CHN1, CIRBP, CKB, CLDND1, CLIP3, CLSTN1, CLTC, CLU, CNBP, CNDP1, CNDP2, CNTNAP1, COCH, COX4I1, COX5A, COX5B, COX6A1, COX6B1, COX6C, COX7A2, COX7A2L, COX7B,
COX8A, COXFA4, CPE, CRYAB, CS, CSNK2B, CSRP1, CST3, CSTB, CUTA, CWC22, CXXC1, CYB5R3, CYCS, CYFIP2, CYP46A1, DAAM2, DBNDD2, DCTN3, DDAH1, DDHD2, DDOST, DDR1, DDX17, DDX24,
DDX39B, DDX5, DDX55, DENND5A, DKK3, DMTN, DNAJC5, DNAJC6, DNM1, DNM3, DPYSL2, DSTN, DUSP12, DYNC1I2, DYNC2I2, DYNLL1, DYNLRB1, ECHS1, EDF1, EEF1A2, EEF1B2, EEF2, EEIG1, EFHD1, EIF1,
EIF1B, EIF3CL, EIF3E, EIF3F, EIF3K, EIF3L, EIF4A2, EIF4A3, EIF4B, EIF4G2, EIF4H, EML6, ENC1, ENO1, ENO2, ENPP2, ENSA, EPB41L5, ERH, ERP29, ETNPPL, EVI2A, FAM107A, FAM133A, FAM171A1,
FAU, FGFR3, FKBP1A, FKBP1C, FKBP2, FMNL2, FOXO4, FSCB, FTH1, FUS, FYRD1, GABARAP, GABARAPL2, GABBR1, GABBR2, GANAB, GAP43, GAS7, GCSH, GDI1, GFAP, GHITM, GIMAP7, GJA1, GKN1,
GLO1, GLRX5, GLUL, GNAQ, GNB1, GNG5, GOLGA7, GOLT1A, GPM6A, GPM6B, GPR37, GPR88, GPRC5B, GPX4, GRIA2, GRID2, GRINA, GRM3, GRTP1, GSN, GSTA4, GTF2I, H2AZ1, H3-3B, H3-5,
HADHB, HAX1, HDAC1, HDAC7, HIGD1A, HINT1, HNRNPA2B1, HNRNPH1, HNRNPH2, HNRNPK, HOPX, HSP90AA1, HSP90AB1, HSP90B1, HSPA12B, HSPA1A, HSPA1B, HSPA2, HSPA5, HSPA8, HSPB8, HSPD1, HSPH1, HTRA1, INA,
INO80B, INPP5A, INPP5F, IQCC, ISCU, ITGAV, ITM2B, ITPK1, JTB, JUND, KCTD1, KIAA0513, KIF23, KIF5C, KLC1, KMT5C, LAMP5, LAMTOR1, LANCL1, LDHA, LGI1, LONP1, LPL, LRPAP1, LRRC47,
LZTS1, LZTS3, MAGED1, MAN2A2, MAP1B, MAP1LC3B, MAP7D1, MAPT, MAST3, MAT2A, MEIS2, METTL9, MGST3, MLF2, MMD, MOAP1, MOBP, MORF4L1, MORF4L2, MPPE1, MRFAP1, MRPL41, MRPL52, MSL1, MT3,
MTCH1, MTPN, MXI1, MXRA7, MYL12A, MYL12B, MYL6, MYL6B, MYO18B, NAP1L1, NAP1L3, NARS1, NAT16, NCDN, NCOA4, NDFIP1, NDRG1, NDRG2, NDRG3, NDRG4, NDUFA1, NDUFA12, NDUFAB1, NDUFB1, NDUFB11,
NDUFB2, NDUFB4, NDUFB5, NDUFB8, NDUFB9, NDUFC1, NDUFC2, NDUFS2, NDUFS5, NDUFV1, NEDD8, NEFM, NELL2, NFE2L1, NGRN, NISCH, NME2, NME7, NMNAT2, NNAT, NOMO1, NONO, NOP53, NPM1, NPPC,
NPTX1, NRGN, NRN1, NSA2, NSF, NSG2, NTRK2, NUDT12, NUP210L, OAT, OAZ1, OCIAD1, OFD1, OLA1, OLFM1, OMG, OPALIN, OR10G7, OTUD6B, OVOL3, P4HTM, PAGE3, PAPSS1, PAQR6, PARK7,
PCBP1, PCDHGC4, PCMT1, PCP4, PCSK1N, PDE10A, PEA15, PEBP1, PEG3, PENK, PFDN5, PFKM, PFKP, PFN2, PGAM4, PGRMC1, PHB2, PI4KA, PINK1, PIP4K2A, PJA2, PJVK, PKM, PLCD3, PLEKHA7,
PLEKHB1, PLLP, PLP1, PLPP3, PMP2, PNMA1, PNMA2, POGZ, POLR2L, POLR3H, POMP, PON2, PPA1, PPP1R16B, PPP1R1A, PPP1R1B, PPP2CA, PPP2CB, PPP2R1A, PPP3CA, PPT1, PRAM1, PRDX1, PREPL, PRG2,
PRKACB, PRKAR1A, PRKCB, PRXL2B, PSMB3, PSMB6, PSMB7, PTGES3, PTP4A2, PTPRZ1, PUF60, PXMP2, PYM1, QDPR, QKI, RAB23, RAB3A, RAB40B, RAB6A, RAB6B, RAB6C, RACK1, RAP1GAP, RASSF2, RBFOX2,
REC114, REEP5, RETSAT, RFTN2, RGCC, RGS4, RHOA, RHOB, RING1, RIPK2, RNASE1, RNF11, RNPS1, ROMO1, RPL10A, RPL11, RPL14, RPL18A, RPL19, RPL22, RPL23, RPL27, RPL27A, RPL28, RPL30,
RPL32, RPL34, RPL35, RPL35A, RPL36A, RPL37, RPL37A, RPL38, RPL39, RPL4, RPL5, RPL6, RPL8, RPL9, RPLP0, RPLP1, RPLP2, RPS11, RPS13, RPS14, RPS15, RPS15A, RPS16, RPS18, RPS19,
RPS21, RPS23, RPS24, RPS25, RPS26, RPS27A, RPS28, RPS29, RPS3, RPS3A, RPS4X, RPS5, RPS6, RPS7, RPS8, RPS9, RRAGA, RSF1, RTKN, RTN1, RTN3, RTN4, RUNDC3A, S100A10, S100A9,
S100B, SARAF, SARS1, SATB1, SCAND3, SCD, SCG2, SCG5, SCOC, SCRG1, SCRN1, SDCBP, SEC11C, SELENOW, SEPTIN2, SEPTIN4, SEPTIN7, SERF1A, SERINC1, SERINC3, SERPINE2, SERPINI1, SET, SFTPA2, SGK1,
SH3GL2, SHTN1, SIRT2, SKP1, SLC12A5, SLC1A3, SLC25A18, SLC25A3, SLC25A5, SLC25A6, SLC38A1, SLC6A17, SLC6A8, SLF1, SNAP25, SNAP91, SNN, SNRNP48, SNU13, SNX32, SOD1, SORL1, SPARC, SPARCL1, SPATA9,
SPOCK1, SPTAN1, SRP14, SRP9, SSR4, STARD7, STMN2, STMN4, STXBP1, SV2A, SV2B, SYNGR3, SYT1, SYT4, TAC1, TAGLN3, TAMALIN, TBCB, TCEAL2, TCEAL4, TCEAL6, TERF2IP, TEX35, TF, THY1,
TIMM22, TIMM8B, TLCD3B, TLE5, TM2D3, TMA7, TMEM130, TMEM254, TMEM54, TMEM59, TMEM63B, TMSB10, TMSB4X, TMT1A, TOMM20, TOMM40, TOMM7, TOMM70, TPD52L1, TPI1, TPPP, TPT1, TRIR, TSC22D1, TSC22D4,
TSPAN13, TSPAN3, TSPAN7, TSPYL1, TTBK1, TTR, TTYH1, TTYH2, TUBA1A, TUBA4A, TUBB4A, UBA1, UBA52, UBB, UBC, UBL3, UBL5, UCHL1, UFC1, UGP2, UQCR10, UQCRB, UQCRC1, UQCRFS1, UQCRH,
UQCRQ, UROS, USP11, USP48, VAMP2, VDAC2, VIM, VPS4A, VPS52, VSNL1, WASF1, WASF3, WBP2, WDR45B, WDR82, WDR83OS, WIF1, WNT3A, WSB2, XPNPEP3, YARS1, YBX1, YPEL5, YWHAB, YWHAE,
YWHAH, YWHAQ, YWHAZ, ZCCHC24, ZCRB1, ZFAND2B, ZFAND5, ZMIZ1, ZMYND11, ZNF28, ZNF365, ZNF75A, ZNF786

Gene list: CORPUS STRIATUM
